Organism: Drosophila melanogaster
Source: Gene Ontology annotations
Aspect: biological process
Evidence codes: IMP mutant phenotype

Genes annotated directly (2):
- KaiR1D (Kainate-type ionotropic glutamate receptor subunit 1D): involved in, IMP PMID:32973097
- Sol1 (Sol1): involved in, IMP PMID:32973097

Further genes annotated to more specific terms (3):
- Fmr1 (Fragile X messenger ribonucleoprotein 1)
- mop (myopic)
- Thor (thor)

GO term: presynaptic modulation of chemical synaptic transmission
Any process, acting in the presynapse that results in modulation of chemical synaptic transmission.
Identifier: GO:0099171
Parent terms: is a modulation of chemical synaptic transmission
Child terms with annotated genes: regulation of presynaptic dense core granule exocytosis (1); regulation of translation at presynapse, modulating synaptic transmission (2)
